# Rest (RE1-silencing transcription factor) (part 4 of 4)

Organism: Mus musculus
Source: TFLink, small- and large-scale evidence

Targets, continued:
Shmt1, Shmt2, Shoc2, Shox2, Shpk, Shprh, Shq1, Shroom1, Shroom3, Shroom4, Siae, Siah1a, Siah1b, Siah2, Siah3, Sidt2, Sigirr, Siglec1, Siglecg, Sigmar1, Sik1, Sik2, Sik3, Sike1, Sil1,
Sin3a, Sin3b, Sinhcaf, Sipa1, Sipa1l1, Sipa1l3, Sir2l1, Siral2, Sirt1, Sirt2, Sirt3, Sirt4, Sirt6, Sirt7, Sit1, Siva1, Six1, Six4, Six5, Six6, Ska1, Ska3, Skap2, Ski, Skic2,
Skic3, Skic8, Skida1, Skil, Skor1, Skp1, Skp2, Sla, Sla2, Slain1, Slain2, Slamf6, Slamf8, Slbp, Slc10a3, Slc10a4, Slc10a7, Slc11a2, Slc12a2, Slc12a4, Slc12a5, Slc12a6, Slc12a7, Slc12a8, Slc12a9,
Slc13a3, Slc14a1, Slc15a4, Slc16a1, Slc16a10, Slc16a3, Slc16a5, Slc16a6, Slc16a8, Slc16a9, Slc17a5, Slc17a6, Slc17a9, Slc18a1, Slc18a2, Slc19a1, Slc19a2, Slc1a4, Slc1a5, Slc20a1, Slc22a15, Slc22a21, Slc22a22, Slc22a23, Slc22a5,
Slc23a1, Slc23a2, Slc23a3, Slc24a3, Slc24a4, Slc25a1, Slc25a10, Slc25a11, Slc25a12, Slc25a13, Slc25a14, Slc25a16, Slc25a17, Slc25a19, Slc25a20, Slc25a22, Slc25a23, Slc25a25, Slc25a26, Slc25a27, Slc25a28, Slc25a29, Slc25a3, Slc25a30, Slc25a31,
Slc25a32, Slc25a33, Slc25a34, Slc25a35, Slc25a36, Slc25a38, Slc25a39, Slc25a4, Slc25a40, Slc25a42, Slc25a44, Slc25a45, Slc25a46, Slc25a5, Slc25a51, Slc25a53, Slc25a54, Slc26a11, Slc26a2, Slc26a3, Slc26a6, Slc26a9, Slc27a3, Slc27a4, Slc29a1,
Slc29a2, Slc29a4, Slc2a1, Slc2a10, Slc2a13, Slc2a3, Slc2a4, Slc2a5, Slc2a6, Slc2a8, Slc2a9, Slc30a1, Slc30a3, Slc30a4, Slc30a5, Slc30a6, Slc30a7, Slc30a9, Slc31a1, Slc31a2, Slc33a1, Slc33a2, Slc35a1, Slc35a2, Slc35a3,
Slc35a4, Slc35a5, Slc35b1, Slc35b2, Slc35b3, Slc35b4, Slc35c1, Slc35d1, Slc35d3, Slc35e1, Slc35e2, Slc35e3, Slc35f1, Slc35f2, Slc35f6, Slc35g1, Slc35h1, Slc36a1, Slc37a1, Slc37a2, Slc37a3, Slc38a1, Slc38a10, Slc38a12, Slc38a2,
Slc38a3, Slc38a4, Slc38a6, Slc38a7, Slc38a8, Slc38a9, Slc39a1, Slc39a10, Slc39a11, Slc39a13, Slc39a14, Slc39a3, Slc39a4, Slc39a6, Slc39a7, Slc39a8, Slc39a9, Slc3a2, Slc41a1, Slc43a2, Slc43a3, Slc44a1, Slc44a2, Slc45a3, Slc45a4,
Slc46a1, Slc48a1, Slc49a3, Slc49a4, Slc4a1, Slc4a11, Slc4a1ap, Slc4a2, Slc4a7, Slc4a8, Slc50a1, Slc52a2, Slc52a3, Slc5a11, Slc5a3, Slc5a5, Slc5a6, Slc60a1, Slc60a2c, Slc61a1, Slc66a1, Slc66a2, Slc66a3, Slc67a2, Slc68a1,
Slc68a2, Slc6a12, Slc6a14, Slc6a15, Slc6a19, Slc6a21, Slc6a3, Slc6a5, Slc6a6, Slc6a8, Slc6a9, Slc72a1, Slc75a1, Slc7a1, Slc7a5, Slc7a6, Slc7a6os, Slc7a7, Slc8a2, Slc8b1, Slc9a1, Slc9a5, Slc9a6, Slc9a8, Slc9b1,
Slc9c1, Slc9d1, Slco2a1, Slco2b1, Slco4a1, Slco5a1, Slf1, Slf2, Slfn3, Slfn5, Slfn8, Slfn9, Slirp, Slitrk5, Slk, Slmap, Sltm, Slu7, Slx1b, Slx4, Slx4ip, Slx9, Smad1, Smad2, Smad3,
Smad4, Smad5, Smad6, Smad7, Smagp, Smap1, Smap2, Smarca4, Smarca5, Smarcad1, Smarcal1, Smarcb1, Smarcc1, Smarcc2, Smarcd1, Smarcd2, Smarcd3, Smarce1, Smc1a, Smc2, Smc3, Smc4, Smc5, Smc6, Smchd1,
Smcr8, Smdt1, Smg1, Smg5, Smg6, Smg7, Smg8, Smg9, Smim1, Smim10l1, Smim11, Smim12, Smim13, Smim14, Smim17, Smim19, Smim20, Smim30, Smim33, Smim35, Smim45, Smim5, Smim7, Smim8, Smn1,
Smndc1, Smo, Smpd1, Smpd2, Smpd3, Smpd4, Smpd5, Sms, Smtn, Smtnl2, Smu1, Smurf1, Smurf2, Smyd3, Smyd4, Smyd5, Snai1, Snai2, Snap23, Snap25, Snap29, Snap47, Snapc1, Snapc2, Snapc3,
Snapc5, Snapin, Sncaip, Sncb, Snd1, Sned1, Snf8, Snhg11, Snhg16, Snip1, Snn, Snrk, Snrnp200, Snrnp25, Snrnp27, Snrnp35, Snrnp40, Snrnp48, Snrnp70, Snrpa, Snrpa1, Snrpb, Snrpb2, Snrpc, Snrpd1,
Snrpd2, Snrpd3, Snrpe, Snrpf, Snrpg, Sntb2, Sntg1, Snu13, Snupn, Snw1, Snx1, Snx10, Snx11, Snx13, Snx14, Snx15, Snx17, Snx18, Snx19, Snx2, Snx21, Snx25, Snx27, Snx29, Snx3,
Snx32, Snx33, Snx4, Snx5, Snx6, Snx8, Soat1, Soat2, Socs1, Socs2, Socs3, Socs4, Socs5, Socs7, Sod1, Sod2, Son, Sorbs2, Sorcs2, Sord, Sorl1, Sort1, Sos1, Sos2, Sowahb,
Sowahc, Sox13, Sox15, Sox17, Sox4, Sox6, Sox8, Sp1, Sp2, Sp3, Sp4, Sp6, Spa17, Spaca6, Spag1, Spag4, Spag5, Spag7, Sparc, Spart, Spast, Spata1, Spata13, Spata17, Spata18,
Spata2, Spata20, Spata21, Spata24, Spata2l, Spata3, Spata31e2, Spata33, Spata46, Spata6, Spata6l, Spata7, Spats1, Spats2, Spats2l, Spc24, Spc25, Spcs1, Spcs2, Spcs3, Spdl1, Spdya, Spdye4b, Specc1, Specc1l,
Spef2, Spg11, Spg21, Spg7, Sphk1, Sphk2, Spic, Spice1, Spin1, Spindoc, Spink10, Spink4, Spire2, Spmip6, Spmip7, Spmip9, Spns1, Spns2, Spo11, Spock2, Spock3, Spop, Spout1, Spp2, Sppl2a,
Sppl2b, Sppl3, Spr, Spred1, Spred2, Spring1, Sprn, Sprtn, Spry1, Spry2, Spry4, Spryd3, Spryd4, Spryd7, Spsb1, Spsb2, Spsb3, Spsb4, Sptan1, Sptbn1, Sptbn4, Sptlc1, Sptlc2, Sptssa, Spty2d1,
Sqle, Sqor, Sqstm1, Sra1, Src, Srcap, Srcin1, Srd5a1, Srd5a3, Srebf1, Srebf2, Srek1ip1, Srf, Srfbp1, Srgap2, Srgap3, Srgn, Sri, Srl, Srm, Srms, Srp14, Srp19, Srp68, Srp72,
Srpk1, Srpk2, Srpra, Srr, Srrd, Srrm1, Srrm2, Srrm3, Srrm4, Srrt, Srsf1, Srsf10, Srsf11, Srsf2, Srsf3, Srsf4, Srsf5, Srsf6, Srsf7, Srsf9, Srxn1, Ss18, Ss18l1, Ss18l2, Ssb,
Ssbp1, Ssbp2, Ssbp3, Ssc4d, Ssc5d, Ssmem1, Ssna1, Ssr1, Ssr2, Ssr3, Ssr4, Ssrp1, Sst, Sstr2, Ssu2, Ssu72, Ssx2ip, St13, St3gal2, St3gal3, St3gal4, St3gal5, St3gal6, St6galnac2, St6galnac6,
St7, St7l, St8sia1, St8sia2, St8sia3, St8sia4, Stag1, Stag2, Stag3, Stam, Stam2, Stambp, Stambpl1, Stap1, Stap2, Stard13, Stard3, Stard3nl, Stard4, Stard5, Stard6, Stard7, Stard9, Stat3, Stat5a,
Stat5b, Stat6, Stau1, Stau2, Stbd1, Stc1, Stc2, Steap1, Steap3, Stil, Stim1, Stim2, Stimate, Stip1, Stk10, Stk11, Stk11ip, Stk16, Stk17b, Stk24, Stk25, Stk3, Stk32a, Stk32c, Stk35,
Stk38, Stk38l, Stk39, Stk4, Stk40, Stkld1, Stmn1, Stn1, Stom, Stoml1, Stoml2, Ston2, Stox1, Stpg1, Stpg2, Stra6, Stra6l, Stra8, Strada, Stradb, Strap, Strbp, Strip1, Strip2, Strn3,
Strn4, Stt3a, Stt3b, Stub1, Stum, Stx11, Stx12, Stx16, Stx18, Stx1a, Stx4a, Stx5a, Stx6, Stx7, Stx8, Stxbp1, Stxbp2, Stxbp3, Stxbp4, Stxbp5, Stxbp5l, Stxbp6, Styk1, Styxl1, Sub1,
Sucla2, Suclg1, Suco, Suds3, Sufu, Sugct, Sugp1, Sugp2, Sugt1, Sulf1, Sulf2, Sult2a7, Sult2b1, Sult4a1, Sult5a1, Sult6b1, Sumf1, Sumf2, Sumo1, Sumo2, Sumo3, Sun1, Sun2, Suox, Supt16,
Supt20, Supt3, Supt4a, Supt5, Supt6, Supt7l, Supv3l1, Surf1, Surf2, Surf4, Surf6, Susd3, Susd6, Suv39h1, Suv39h2, Suz12, Sv2a, Sv2b, Svbp, Svil, Svop, Swap70, Swi5, Swsap1, Swt1,
Syap1, Syce2, Sycp3, Syf2, Syk, Sympk, Syn1, Syn2, Syncrip, Syndig1l, Syne1, Syne2, Syne3, Syne4, Syngr2, Syngr3, Syngr4, Synj1, Synj2bp, Synpo, Synrg, Syp, Sypl1, Sypl2, Sys1,
Syt14, Syt3, Syt4, Syt6, Syt7, Sytl1, Syvn1, Szrd1, Szt2, T, Taar1, Taar5, Taar6, Tab1, Tab2, Tab3, Tacc1, Tacc2, Tacc3, Taco1, Tada1, Tada2a, Tada2b, Tada3, Taf1,
Taf10, Taf11, Taf12, Taf13, Taf15, Taf1a, Taf1b, Taf1c, Taf1d, Taf3, Taf4, Taf4b, Taf5, Taf5l, Taf6, Taf6l, Taf7, Taf8, Taf9, Tafa3, Tagln2, Tal2, Taldo1, Tamm41, Tanc2,
Tango2, Tank, Taok1, Taok2, Taok3, Tap1, Tap2, Tapbp, Tapbpl, Tapt1, Tarbp1, Tarbp2, Tardbp, Tars1, Tars2, Tars3, Tas1r1, Tasor2, Tasp1, Tatdn1, Tatdn2, Tatdn3, Tax1bp1, Tax1bp3, Taz,
Tbc1d1, Tbc1d10a, Tbc1d10b, Tbc1d10c, Tbc1d12, Tbc1d13, Tbc1d14, Tbc1d15, Tbc1d17, Tbc1d19, Tbc1d2, Tbc1d20, Tbc1d22a, Tbc1d22b, Tbc1d23, Tbc1d24, Tbc1d25, Tbc1d31, Tbc1d32, Tbc1d4, Tbc1d5, Tbc1d7, Tbc1d9, Tbc1d9b, Tbca,
Tbcc, Tbccd1, Tbcd, Tbce, Tbcel, Tbck, Tbkbp1, Tbl1xr1, Tbl2, Tbl3, Tbp, Tbpl1, Tbr1, Tbrg1, Tbrg4, Tbx18, Tbx21, Tcaf1, Tcaim, Tcam1, Tcea1, Tcea2, Tceal8, Tceanc, Tceanc2,
Tcerg1, Tcerg1l, Tcf12, Tcf15, Tcf19, Tcf24, Tcf25, Tcf3, Tcf4, Tcf7, Tcf7l2, Tchp, Tcim, Tcirg1, Tcn2, Tcof1, Tcp1, Tcp11l2, Tcta, Tcte2, Tctn1, Tctn3, Tdg, Tdh, Tdp1,
Tdp2, Tdpoz4, Tdrd12, Tdrd3, Tdrd5, Tdrd7, Tdrkh, Tead2, Tead3, Tec, Tecpr1, Tecpr2, Tecr, Tecta, Tedc1, Tedc2, Teddm2, Tef, Tefm, Telo2, Ten1, Tent2, Tent4a, Tent4b, Tent5b,
Tent5c, Tent5d, Tep1, Tepsin, Terf1, Terf2, Terf2ip, Tert, Tesk1, Tesk2, Tesmin, Tespa1, Tet2, Tet3, Tex10, Tex13c2, Tex14, Tex19.1, Tex2, Tex22, Tex261, Tex264, Tex30, Tex44, Tfam,
Tfap4, Tfb1m, Tfb2m, Tfcp2, Tfcp2l1, Tfdp1, Tfdp2, Tfe3, Tfeb, Tfg, Tfip11, Tfpi, Tfpt, Tfrc, Tg, Tgds, Tgfa, Tgfb1, Tgfb1i1, Tgfb2, Tgfbr1, Tgfbr2, Tgfbr3, Tgfbr3l, Tgfbrap1,
Tgif1, Tgif2, Tgm1, Tgm2, Tgoln1, Tgs1, Tha1, Thada, Thap1, Thap11, Thap12, Thap2, Thap3, Thap4, Thap7, Thbs1, Thbs3, Them4, Them6, Themis, Themis2, Thg1l, Thnsl1, Thnsl2, Thoc1,
Thoc2, Thoc2l, Thoc3, Thoc6, Thop1, Thra, Thrap3, Thrb, Thrsp, Thsd1, Thsd7b, Thtpa, Thumpd1, Thumpd2, Thumpd3, Thy1, Thyn1, Tia1, Tial1, Ticam1, Ticrr, Tigar, Tigd2, Tigd3, Tigd5,
Timcc, Timeless, Timm10, Timm10b, Timm13, Timm17a, Timm17b, Timm21, Timm22, Timm23, Timm29, Timm44, Timm50, Timm8a1, Timm8b, Timm9, Timmdc1, Timp3, Tinf2, Tiparp, Tipin, Tiprl, Tjap1, Tjp1, Tjp2,
Tk1, Tk2, Tkt, Tlcd1, Tlcd2, Tlcd3a, Tlcd3b, Tlcd4, Tle1, Tle2, Tle3, Tle4, Tle6, Tlk1, Tlk2, Tln1, Tlnrd1, Tlr12, Tlr3, Tlr6, Tm2d1, Tm2d3, Tm4sf20, Tm6sf1, Tm7sf2,
Tm7sf3, Tm9sf1, Tm9sf2, Tm9sf3, Tm9sf4, Tma16, Tma7, Tmbim1, Tmbim4, Tmbim6, Tmc4, Tmc8, Tmcc1, Tmcc2, Tmcc3, Tmco1, Tmco4, Tmco6, Tmed1, Tmed10, Tmed2, Tmed3, Tmed4, Tmed5, Tmed7,
Tmed9, Tmeff2, Tmem101, Tmem106b, Tmem106c, Tmem107, Tmem109, Tmem11, Tmem115, Tmem116, Tmem119, Tmem120a, Tmem120b, Tmem121, Tmem123, Tmem126a, Tmem126b, Tmem127, Tmem128, Tmem129, Tmem130, Tmem131, Tmem131l, Tmem132a, Tmem135,
Tmem138, Tmem140, Tmem143, Tmem145, Tmem147, Tmem14c, Tmem150a, Tmem151a, Tmem154, Tmem156, Tmem158, Tmem161a, Tmem163, Tmem164, Tmem165, Tmem167, Tmem167b, Tmem168, Tmem169, Tmem170, Tmem170b, Tmem175, Tmem176a, Tmem176b, Tmem177,
Tmem178, Tmem179, Tmem179b, Tmem18, Tmem183a, Tmem184a, Tmem184b, Tmem184c, Tmem185a, Tmem186, Tmem19, Tmem191, Tmem198, Tmem198b, Tmem200a, Tmem201, Tmem203, Tmem205, Tmem208, Tmem209, Tmem214, Tmem216, Tmem217, Tmem219, Tmem220,
Tmem222, Tmem223, Tmem229a, Tmem229b, Tmem230, Tmem231, Tmem234, Tmem237, Tmem238, Tmem238l, Tmem240, Tmem242, Tmem243, Tmem245, Tmem248, Tmem25, Tmem253, Tmem256, Tmem258, Tmem259, Tmem260, Tmem263, Tmem266, Tmem267, Tmem268,
Tmem269, Tmem270, Tmem271rt, Tmem275, Tmem278, Tmem33, Tmem35b, Tmem38a, Tmem38b, Tmem39a, Tmem39b, Tmem40, Tmem41a, Tmem41b, Tmem42, Tmem43, Tmem44, Tmem47, Tmem50a, Tmem50b, Tmem52, Tmem53, Tmem59, Tmem60, Tmem62,
Tmem63b, Tmem63c, Tmem64, Tmem65, Tmem67, Tmem68, Tmem69, Tmem70, Tmem71, Tmem79, Tmem80, Tmem81, Tmem86a, Tmem87a, Tmem87b, Tmem9, Tmem94, Tmem97, Tmem98, Tmem9b, Tmf1, Tmie, Tmod3, Tmod4, Tmpo,
Tmppe, Tmprss13, Tmprss4, Tmprss7, Tmsb10, Tmsb4x, Tmt1a, Tmtc3, Tmtc4, Tmub1, Tmub2, Tmx1, Tmx2, Tmx4, Tnc, Tnf, Tnfaip1, Tnfaip3, Tnfaip8, Tnfaip8l1, Tnfrsf11b, Tnfrsf12a, Tnfrsf13b, Tnfrsf18, Tnfrsf1a,
Tnfrsf1b, Tnfrsf21, Tnfrsf22, Tnfrsf23, Tnfrsf26, Tnfrsf8, Tnfrsf9, Tnfsf10, Tnfsf11, Tnfsf12, Tnfsf14, Tnfsfm13, Tnik, Tnip1, Tnip2, Tnk2, Tnks, Tnks2, Tnnc1, Tnnc2, Tnni1, Tnni3, Tnnt1, Tnnt3, Tnpo1,
Tnpo2, Tnpo3, Tnr, Tnrc18, Tnrc6b, Tnrc6c, Tns1, Tns3, Tob1, Tob2, Toe1, Togaram1, Tollip, Tom1, Tom1l2, Tomm20, Tomm22, Tomm34, Tomm40, Tomm40l, Tomm5, Tomm6, Tomm7, Tomm70a, Top1,
Top1mt, Top2a, Top2b, Top3a, Top3b, Topaz1, Topbp1, Topors, Tor1a, Tor1aip1, Tor1aip2, Tor1b, Tor2a, Tor3a, Tor4a, Tox4, Tpcn1, Tpcn2, Tpd52, Tpd52l1, Tpd52l2, Tpgs1, Tpgs2, Tph2, Tpi1,
Tpk1, Tpm1, Tpm2, Tpm3, Tpm4, Tpmt, Tpp1, Tpp2, Tppp, Tpr, Tpra1, Tprg1l, Tprkb, Tprn, Tpst2, Tpt1, Tpx2, Tra2a, Tra2b, Trabd, Tradd, Traf1, Traf2, Traf3, Traf3ip2,
Traf3ip3, Traf4, Traf5, Traf6, Traf7, Trafd1, Traip, Traj37, Trak2, Tram1, Tram2, Trap1, Trappc1, Trappc10, Trappc11, Trappc12, Trappc13, Trappc14, Trappc2, Trappc2b, Trappc2l, Trappc3, Trappc4, Trappc6b, Trappc8,
Trappc9, Trat1, Trav1, Trav2, Trbc1, Trbj1-1, Trbj1-2, Trbj2-1, Trbj2-2, Trbv3, Trdmt1, Trex1, Trgc2, Trgj4, Trgv1, Trgv2, Trgv4, Trgv7, Triap1, Trib1, Trib2, Trim11, Trim12c, Trim13, Trim14,
Trim16, Trim17, Trim2, Trim21, Trim23, Trim24, Trim25, Trim26, Trim27, Trim28, Trim29, Trim3, Trim30a, Trim32, Trim34a, Trim35, Trim36, Trim37, Trim39, Trim41, Trim44, Trim46, Trim47, Trim52, Trim56,
Trim59, Trim6, Trim62, Trim66, Trim67, Trim68, Trim72, Trim8, Trim9, Trio, Triobp, Trip10, Trip11, Trip12, Trip13, Trip4, Triqk, Trir, Trit1, Trmo, Trmt1, Trmt10a, Trmt10b, Trmt10c, Trmt11,
Trmt112, Trmt13, Trmt1l, Trmt2a, Trmt44, Trmt5, Trmt6, Trmt61a, Trmu, Trnau1ap, Trnp1, Trnt1, Trp53, Trp53bp1, Trp53bp2, Trp53i11, Trp53i13, Trp53inp1, Trp53inp2, Trp53rka, Trp53rkb, Trpc4ap, Trpc7, Trpm1, Trpm2,
Trpm3, Trpm4, Trpm7, Trpm8, Trps1, Trpt1, Trpv2, Trpv4, Trpv6, Trrap, Trub1, Trub2, Tsacc, Tsc1, Tsc2, Tsc22d1, Tsc22d2, Tsc22d3, Tsc22d4, Tsen15, Tsen2, Tsen34, Tsen54, Tsfm, Tsg101,
Tsga10, Tsga10ip, Tshz1, Tsku, Tslp, Tsn, Tsnax, Tsnaxip1, Tspan12, Tspan13, Tspan14, Tspan15, Tspan17, Tspan18, Tspan31, Tspan32, Tspan33, Tspan4, Tspan5, Tspan9, Tspear, Tspo, Tspo2, Tspyl1, Tspyl2,
Tspyl3, Tspyl4, Tsr1, Tsr3, Tssc4, Tssk6, Tst, Tstd1, Tstd2, Tstd3, Ttbk1, Ttbk2, Ttc1, Ttc13, Ttc14, Ttc16, Ttc17, Ttc19, Ttc21a, Ttc21b, Ttc24, Ttc27, Ttc28, Ttc3, Ttc32,
Ttc33, Ttc39b, Ttc39c, Ttc39d, Ttc4, Ttc41, Ttc5, Ttc7, Ttc7b, Ttc8, Ttc9, Ttc9b, Ttc9c, Ttf1, Ttf2, Tti1, Tti2, Ttk, Ttll1, Ttll11, Ttll12, Ttll13, Ttll4, Ttll5, Ttll7,
Ttll8, Ttll9, Ttn, Ttpa, Ttpal, Ttyh1, Ttyh2, Tuba1a, Tuba1b, Tuba4a, Tubb2a, Tubb2b, Tubb3, Tubb4b, Tubb5, Tubb6, Tubd1, Tube1, Tubg1, Tubg2, Tubgcp2, Tubgcp3, Tubgcp4, Tubgcp5, Tubgcp6,
Tufm, Tulp3, Tulp4, Tusc1, Tusc2, Tusc3, Tut1, Tut4, Tut7, Tvp23a, Tvp23b, Twf1, Twf2, Twnk, Twsg1, Txk, Txlna, Txlnb, Txlng, Txn1, Txn2, Txndc11, Txndc12, Txndc15, Txndc16,
Txndc17, Txndc5, Txndc9, Txnip, Txnl1, Txnl4a, Txnl4b, Txnrd1, Txnrd2, Txnrd3, Tyms, Tyro3, Tyrobp, Tysnd1, Tyw1, Tyw2, Tyw3, Tyw5, Tzmp1, U2af1, U2af1l4, U2af2, U2surp, Uaca, Uap1,
Uap1l1, Uba1, Uba2, Uba3, Uba5, Uba52, Uba6, Uba7, Ubac1, Ubac2, Ubald1, Ubald2, Ubap1, Ubap2, Ubap2l, Ubash3b, Ubb, Ubc, Ube2a, Ube2b, Ube2c, Ube2d1, Ube2d2a, Ube2d2b, Ube2d3,
Ube2e1, Ube2e2, Ube2e3, Ube2f, Ube2g1, Ube2g2, Ube2h, Ube2i, Ube2j1, Ube2j2, Ube2k, Ube2l3, Ube2m, Ube2n, Ube2o, Ube2q1, Ube2q2, Ube2ql1, Ube2r2, Ube2s, Ube2t, Ube2v1, Ube2v2, Ube2w, Ube2z,
Ube3a, Ube3b, Ube3c, Ube3d, Ube4a, Ube4b, Ubfd1, Ubiad1, Ubl3, Ubl4a, Ubl5, Ubl7, Ublcp1, Ubn1, Ubn2, Ubox5, Ubqln1, Ubqln2, Ubqln4, Ubr1, Ubr2, Ubr3, Ubr4, Ubr5, Ubr7,
Ubtd1, Ubtd2, Ubxn1, Ubxn11, Ubxn2a, Ubxn2b, Ubxn4, Ubxn6, Ubxn7, Ubxn8, Uchl1, Uchl3, Uchl5, Uck1, Uck2, Ucn, Ucp2, Uevld, Ufd1, Ufl1, Ufm1, Ufsp1, Ufsp2, Ugcg, Ugdh,
Uggt1, Uggt2, Ugp2, Ugt1a10, Ugt1a6a, Ugt2a2, Ugt8a, Uhmk1, Uhrf1, Uhrf2, Uimc1, Ulbp1, Ulk1, Ulk2, Ulk3, Ulk4, Umad1, Umps, Unc119, Unc119b, Unc13a, Unc45a, Unc50, Unc5a, Unc5b,
Unc5c, Unc79, Unc80, Unc93b1, Ung, Unk, Unkl, Upf1, Upf2, Upf3a, Upf3b, Upk1a, Upk3bl, Upp2, Uqcc1, Uqcc2, Uqcc3, Uqcc4, Uqcc5, Uqcc6, Uqcr10, Uqcr11, Uqcrb, Uqcrc1, Uqcrc2,
Uqcrfs1, Uqcrh, Uqcrq, Urah, Urb2, Urgcp, Uri1, Urm1, Urod, Uros, Usb1, Use1, Usf1, Usf2, Usf3, Ush1g, Ushbp1, Uso1, Usp1, Usp10, Usp12, Usp14, Usp15, Usp16, Usp18,
Usp19, Usp2, Usp20, Usp21, Usp22, Usp24, Usp25, Usp28, Usp29, Usp3, Usp30, Usp31, Usp32, Usp33, Usp34, Usp35, Usp36, Usp37, Usp38, Usp39, Usp4, Usp40, Usp42, Usp45, Usp46,
Usp48, Usp49, Usp5, Usp53, Usp6nl, Usp8, Usp9x, Uspl1, Ust, Utf1, Utp11, Utp14a, Utp14b, Utp15, Utp18, Utp20, Utp23, Utp25, Utp3, Utp4, Utp6, Uvrag, Uvssa, Uxs1, Uxt,
Vac14, Vamp1, Vamp2, Vamp3, Vamp4, Vangl1, Vangl2, Vapa, Vapb, Vars1, Vars2, Vash2, Vasp, Vav1, Vav2, Vav3, Vax2, Vcan, Vcf1, Vcl, Vcp, Vcpip1, Vcpkmt, Vdac1, Vdac2,
Vdac3, Vegfa, Vegfb, Vegfc, Vezf1, Vezt, Vgf, Vgll3, Vgll4, Vhl, Vim, Vip, Vipas39, Vipr2, Virma, Vkorc1, Vkorc1l1, Vldlr, Vma12, Vma21, Vma22, Vmac, Vmn1r4, Vmp1, Vopp1,
Vpreb1a, Vps11, Vps13a, Vps13b, Vps13c, Vps13d, Vps16, Vps18, Vps25, Vps26a, Vps26b, Vps26c, Vps28, Vps29, Vps33a, Vps35, Vps35l, Vps36, Vps37a, Vps37b, Vps37c, Vps39, Vps41, Vps45, Vps4a,
Vps4b, Vps50, Vps51, Vps52, Vps53, Vps54, Vps72, Vps8, Vps9d1, Vrk1, Vrk2, Vrk3, Vsig10, Vsig8, Vsir, Vstm2l, Vstm5, Vta1, Vti1a, Vti1b, Vtn, Vwa1, Vwa2, Vwa3a, Vwa3b,
Vwa5b1, Vwa5b2, Vwa8, Vwc2l, Vwf, Wac, Wapl, Wars1, Wars2, Wasf1, Wasf2, Washc1, Washc2, Washc3, Washc4, Washc5, Wasl, Wbp1, Wbp11, Wbp1l, Wbp2, Wdcp, Wdfy1, Wdfy2, Wdhd1,
Wdpcp, Wdr1, Wdr11, Wdr12, Wdr17, Wdr18, Wdr19, Wdr24, Wdr25, Wdr26, Wdr3, Wdr31, Wdr33, Wdr36, Wdr37, Wdr38, Wdr4, Wdr41, Wdr43, Wdr45, Wdr45b, Wdr47, Wdr48, Wdr5, Wdr53,
Wdr55, Wdr59, Wdr5b, Wdr6, Wdr62, Wdr7, Wdr70, Wdr73, Wdr74, Wdr75, Wdr76, Wdr77, Wdr81, Wdr83, Wdr83os, Wdr86, Wdr89, Wdr90, Wdr91, Wdr93, Wdsub1, Wdtc1, Wee1, Wfdc10, Wfdc3,
Wfdc6b, Wfikkn1, Wfs1, Whamm, Whr1, Whrn, Wif1, Wipf1, Wipf2, Wipi1, Wipi2, Wiz, Wls, Wnk1, Wnk2, Wnt11, Wnt4, Wnt6, Wnt7a, Wnt8a, Wrap53, Wrap73, Wrn, Wrnip1, Wsb1,
Wsb2, Wscd2, Wtap, Wtip, Wwox, Wwp1, Wwp2, Wwtr1, Xab2, Xaf1, Xbp1, Xcl1, Xdh, Xkr4, Xkr5, Xkr6, Xkr8, Xkr9, Xndc1, Xntrpc, Xpa, Xpc, Xpnpep1, Xpnpep3, Xpo1,
Xpo4, Xpo5, Xpo6, Xpo7, Xpot, Xpr1, Xrcc1, Xrcc2, Xrcc3, Xrcc4, Xrcc5, Xrcc6, Xrn1, Xrn2, Xrra1, Xtbd1, Xxylt1, Xylt2, Yae1d1, Yaf2, Yap1, Yars1, Yars2, Ybx1, Ybx2,
Ybx3, Ydjc, Yeats4, Yif1a, Yif1b, Yipf1, Yipf2, Yipf3, Yipf4, Yipf5, Yipf6, Yjefn3, Yju2, Yju2b, Ykt6, Ylpm1, Yme1l1, Yod1, Ypel3, Ypel4, Ypel5, Yrdc, Ythdc1, Ythdf1, Ythdf2,
Ythdf3, Ywhab, Ywhae, Ywhag, Ywhah, Ywhaq, Ywhaz, Yy1, Yy2, Zap70, Zbbx, Zbed3, Zbed4, Zbed6, Zbp1, Zbtb1, Zbtb11, Zbtb12, Zbtb14, Zbtb16, Zbtb17, Zbtb18, Zbtb2, Zbtb20, Zbtb22,
Zbtb24, Zbtb25, Zbtb26, Zbtb3, Zbtb33, Zbtb35, Zbtb37, Zbtb38, Zbtb39, Zbtb40, Zbtb41, Zbtb43, Zbtb44, Zbtb45, Zbtb48, Zbtb49, Zbtb5, Zbtb6, Zbtb7a, Zbtb7b, Zbtb8os, Zbtb9, Zc2hc1c, Zc3h10, Zc3h11a,
Zc3h12a, Zc3h12c, Zc3h13, Zc3h14, Zc3h15, Zc3h18, Zc3h3, Zc3h4, Zc3h6, Zc3h7a, Zc3h7b, Zc3h8, Zc3hav1, Zc3hav1l, Zc3hc1, Zcchc10, Zcchc14, Zcchc17, Zcchc18, Zcchc2, Zcchc4, Zcchc7, Zcchc8, Zcchc9, Zcrb1,
Zcwpw1, Zdhhc12, Zdhhc13, Zdhhc14, Zdhhc16, Zdhhc17, Zdhhc18, Zdhhc2, Zdhhc20, Zdhhc21, Zdhhc23, Zdhhc24, Zdhhc3, Zdhhc4, Zdhhc5, Zdhhc6, Zdhhc7, Zdhhc8, Zeb1, Zeb2, Zer1, Zfand1, Zfand2a, Zfand2b, Zfand3,
Zfand5, Zfand6, Zfas1, Zfat, Zfc3h1, Zfhx2, Zfp1, Zfp1003, Zfp1006, Zfp101, Zfp106, Zfp11, Zfp110, Zfp111, Zfp112, Zfp113, Zfp119a, Zfp119b, Zfp12, Zfp120, Zfp128, Zfp13, Zfp141, Zfp142, Zfp143,
Zfp146, Zfp148, Zfp157, Zfp160, Zfp169, Zfp174, Zfp180, Zfp182, Zfp184, Zfp189, Zfp2, Zfp202, Zfp207, Zfp213, Zfp217, Zfp219, Zfp235, Zfp236, Zfp239, Zfp24, Zfp248, Zfp251, Zfp26, Zfp260, Zfp263,
Zfp266, Zfp267, Zfp273, Zfp275, Zfp276, Zfp277, Zfp28, Zfp280b, Zfp280c, Zfp280d, Zfp281, Zfp282, Zfp287, Zfp292, Zfp296, Zfp30, Zfp300, Zfp318, Zfp319, Zfp322a, Zfp324, Zfp326, Zfp329, Zfp334, Zfp335,
Zfp341, Zfp345, Zfp346, Zfp35, Zfp354b, Zfp354c, Zfp358, Zfp36, Zfp362, Zfp365, Zfp367, Zfp369, Zfp36l1, Zfp36l2, Zfp382, Zfp383, Zfp384, Zfp385b, Zfp386, Zfp39, Zfp395, Zfp397, Zfp398, Zfp40, Zfp407,
Zfp408, Zfp41, Zfp410, Zfp414, Zfp418, Zfp420, Zfp422, Zfp423, Zfp426, Zfp428, Zfp442, Zfp444, Zfp446, Zfp451, Zfp454, Zfp455, Zfp456, Zfp457, Zfp458, Zfp46, Zfp462, Zfp472, Zfp473, Zfp493, Zfp507,
Zfp51, Zfp511, Zfp512, Zfp512b, Zfp513, Zfp516, Zfp518a, Zfp518b, Zfp523, Zfp524, Zfp526, Zfp532, Zfp541, Zfp551, Zfp553, Zfp560, Zfp563, Zfp566, Zfp568, Zfp574, Zfp579, Zfp58, Zfp580, Zfp583, Zfp593,
Zfp595, Zfp597, Zfp598, Zfp599, Zfp60, Zfp605, Zfp606, Zfp607b, Zfp609, Zfp61, Zfp617, Zfp619, Zfp62, Zfp622, Zfp623, Zfp628, Zfp629, Zfp637, Zfp638, Zfp639, Zfp64, Zfp644, Zfp646, Zfp65, Zfp652,
Zfp653, Zfp655, Zfp658, Zfp661, Zfp664, Zfp667, Zfp668, Zfp672, Zfp677, Zfp68, Zfp687, Zfp688, Zfp689, Zfp69, Zfp691, Zfp692, Zfp696, Zfp697, Zfp7, Zfp703, Zfp706, Zfp707, Zfp708, Zfp709, Zfp710,
Zfp715, Zfp719, Zfp729a, Zfp729b, Zfp738, Zfp74, Zfp740, Zfp746, Zfp747, Zfp747l1, Zfp748, Zfp759, Zfp760, Zfp763, Zfp764, Zfp764l1, Zfp768, Zfp770, Zfp771, Zfp772, Zfp773, Zfp777, Zfp780b, Zfp784, Zfp786,
Zfp787, Zfp788, Zfp790, Zfp791, Zfp799, Zfp800, Zfp808, Zfp809, Zfp81, Zfp810, Zfp82, Zfp821, Zfp825, Zfp827, Zfp830, Zfp839, Zfp84, Zfp846, Zfp850, Zfp865, Zfp866, Zfp867, Zfp868, Zfp87, Zfp871,
Zfp872, Zfp874a, Zfp874b, Zfp879, Zfp882, Zfp9, Zfp90, Zfp91, Zfp932, Zfp933, Zfp935, Zfp936, Zfp937, Zfp938, Zfp94, Zfp940, Zfp942, Zfp943, Zfp946, Zfp948, Zfp949, Zfp950, Zfp952, Zfp953, Zfp954,
Zfp956, Zfp958, Zfp959, Zfp960, Zfp961, Zfp971, Zfp974, Zfp975, Zfp994, Zfp995, Zfp998, Zfpl1, Zfpm1, Zfr, Zfr2, Zfyve1, Zfyve16, Zfyve19, Zfyve21, Zfyve26, Zfyve27, Zfyve9, Zgpat, Zgrf1, Zhx1,
Zhx2, Zhx3, Zic4, Zic5, Zim1, Zkscan1, Zkscan14, Zkscan3, Zkscan5, Zkscan6, Zkscan8, Zmat1, Zmat2, Zmat3, Zmat4, Zmat5, Zmiz1, Zmiz2, Zmpste24, Zmym1, Zmym2, Zmym3, Zmym4, Zmym6, Zmynd10,
Zmynd11, Zmynd12, Zmynd19, Zmynd8, Znfx1, Zng1, Znhit1, Znhit2, Znhit3, Znhit6, Znrd2, Znrf1, Znrf2, Znrf3, Zpbp2, Zpr1, Zranb1, Zranb2, Zranb3, Zrsr2-ps1, Zscan10, Zscan12, Zscan2, Zscan20, Zscan21,
Zscan22, Zscan25, Zscan29, Zswim1, Zswim3, Zswim4, Zswim5, Zswim6, Zswim7, Zswim8, Zswim9, Zup1, Zw10, Zwilch, Zwint, Zxdc, Zyx, Zzef1, Zzz3
